Organism: Saccharomyces cerevisiae S288C
Source: Alliance of Genome Resources disease annotations
Evidence codes: IEA electronic annotation

Associated genes (2):
- SCS2 (phosphatidylinositol-binding protein SCS2): implicated via orthology, IEA based on VAPB (Hsa), Vap33 (Dme)
- SCS22 (phospholipid metabolism-regulating protein SCS22): implicated via orthology, IEA based on VAPB (Hsa), Vap33 (Dme)

Disease: autosomal dominant adult-onset proximal spinal muscular atrophy
A spinal muscular atrophy characterized by adult-onset of slowly progressive, proximal muscular weakness with fasciculations and absent/hypoactive deep tendon reflexes, without bulbar or pyramidal involvement that has material basis in heterozygous mutation in VAPB on 20q13.
Identifier: DOID:0111194
Synonyms: autosomal dominant adult-onset proximal SMA; autosomal dominant late-onset spinal muscular atrophy, Finkel type; Finkel disease; Finkel Late-Adult Type SMA; SMAFK; SPINAL MUSCULAR ATROPHY, LATE-ONSET, FINKEL TYPE
Parent terms: is a spinal muscular atrophy
